# SNHG9

Organism: Homo sapiens
Source: miEAA, NPInter mature

microRNAs (10):
hsa-miR-106a-3p hsa-miR-214-5p hsa-miR-299-3p hsa-miR-326 hsa-miR-330-3p hsa-miR-34c-5p hsa-miR-423-5p hsa-miR-449a hsa-miR-449b-3p hsa-miR-760
